# (2R)-hydroxyphenylpyruvate reductase [NAD(P)H] activity

Organism: Arabidopsis thaliana
Source: Gene Ontology annotations
Aspect: molecular function
Evidence codes: IDA direct assay

Catalysis of the reaction: (2R)-2-hydroxy-3-(4-hydroxyphenyl)propanoate + NAD(P)+ = 3-(4-hydroxyphenyl)pyruvate + NAD(P)H + H+.

Genes annotated directly (1):
- AT1G79870 (D-isomer specific 2-hydroxyacid dehydrogenase family protein): enables, IDA PMID:30233632

Identifier: GO:0047995
Parent terms: is a (2R)-2-hydroxyacid dehydrogenase (NAD+) activity
